protein/peptide accumulation: increased (part 2 of 4)
Saccharomyces cerevisiae S288C, Saccharomyces Genome Database phenotype annotations

Abundance of a specified peptide/protein; production to a certain level.

Child terms with annotated genes: protein/peptide accumulation: increased (methyl methanesulfonate) (28); protein/peptide accumulation: increased (cycloheximide) (24); protein/peptide accumulation: increased (sirolimus) (12); protein/peptide accumulation: increased (L-canavanine) (2); protein/peptide accumulation: increased (tunicamycin) (5); protein/peptide accumulation: increased (calcium(2+)) (2); protein/peptide accumulation: increased (hydroxyurea) (3); protein/peptide accumulation: increased (bortezomib) (1); protein/peptide accumulation: increased (1,4-dithiothreitol) (1); protein/peptide accumulation: increased (nocodazole) (2); protein/peptide accumulation: increased (L-methionine) (1); protein/peptide accumulation: increased (geldanamycin) (1); protein/peptide accumulation: increased (ethanol) (2); protein/peptide accumulation: increased (L-1,4-dithiothreitol) (3); protein/peptide accumulation: increased (acetic acid) (2); protein/peptide accumulation: increased (sodium chloride) (1); protein/peptide accumulation: increased (hydrogen peroxide) (4); protein/peptide accumulation: increased (2-trans,6-trans,10-trans-geranylgeranyl diphosphate) (1); protein/peptide accumulation: increased (glucose) (1); protein/peptide accumulation: increased (bisphenol A) (1)

Genes whose perturbation gives this phenotype, continued:
- ELG1: null, homozygous diploid, large-scale survey PMID:18085829; null, classical genetics PMID:23499004
- ELM1 (serine/threonine protein kinase ELM1): null, systematic mutation set PMID:25721128; null, homozygous diploid, sporulation, down-regulation of Cdh1p is blocked and fully stabilized in the null mutant in sporulation media PMID:42160514
- EMA19: null, classical genetics, 50% increase in the levels of mitochondrial protein Erv1p relative to wt PMID:33596095; null, classical genetics, degradation of ΔN-Oxa1, a model substrate for an ER-bound precursor protein, is dramatically reduced PMID:33596095; null, classical genetics, turnover of Erv1p, measured by pulse chase, is considerably lower than wt PMID:33596095
- EMI2: null, homozygous diploid, systematic mutation set PMID:24870034
- END3: null, classical genetics, 2-fold increase in the levels of Agp2p PMID:15855155; null, classical genetics PMID:22553351
- ENV11: null, classical genetics PMID:21912603
- ENV7: null, classical genetics PMID:21912603
- ENV9: null, classical genetics PMID:21912603
- ERG6: null, classical genetics PMID:22553351
- ESC1: null, classical genetics, significant increase in the production of heterologously expressed Aspergillus oryzae α-amylase in t PMID:35508267
- ESC2: null, homozygous diploid, large-scale survey PMID:18085829; null, systematic mutation set PMID:25721128
- ETR1: null, systematic mutation set PMID:25721128
- FIP1 (cleavage polyadenylation factor subunit FIP1): conditional, systematic mutation set, permissive temperature (23°C) PMID:25721128
- FIS1: null, classical genetics, statistically significant increase in expression of Tom70p in both young and old cells PMID:35234609
- FKH1: overexpression, classical genetics, increased expression of proteins from different mitochondrial sub-compartments impacted by TOM70 ove PMID:35234609
- FKH2 (forkhead family transcription factor FKH2): overexpression, systematic mutation set, >10% of cells exhibit Rad52p foci compared to 5% in the control, an indicator of elevated DNA damage PMID:27551064; overexpression, classical genetics, increased expression of Tom70p in young cells PMID:35234609; overexpression, classical genetics, increased expression of proteins from different mitochondrial sub-compartments impacted by TOM70 ove PMID:35234609
- FMT1: null, classical genetics, large and selective increase in the levels of an N-terminally (Nt) formylated fMet reporter in a nul PMID:30409808
- FUM1: null, homozygous diploid, systematic mutation set PMID:24870034; null, systematic mutation set PMID:25721128
- FUS3: overexpression, classical genetics, 2-3 fold increase in the expression of Ste12p relative to wt cells PMID:35835957
- FYV10 (glucose-induced degradation complex subunit FYV10): null, classical genetics, YPethanol followed by shift to YPD PMID:12686616
- GAS1: null, systematic mutation set PMID:25721128
- GAT1: null, homozygous diploid, systematic mutation set PMID:24870034
- GAT3: overexpression, classical genetics, statistically significant increase in expression of Tom70p in old cells, suppressing the age-depende PMID:35234609
- GCD7: reduction of function, classical genetics PMID:30115954
- GCN4: null, classical genetics PMID:18045534; null, homozygous diploid, systematic mutation set, Levels of GFP increased seen throughout all growth stages PMID:31962153; null, classical genetics, 1.8-fold increase in the production of heterologously expressed Aspergillus oryzae α-amylase in the  PMID:35508267
- GCN5: null, classical genetics, cycloheximide chase, decreased turnover of Set2p; protein levels are stabilized in the null mutant PMID:37796660; null, classical genetics, stationary, increased levels of Set2p in the null mutant relative to wt in chronologically aging cells PMID:37796660
- GCV2: null, systematic mutation set PMID:25721128
- GDA1: null, homozygous diploid, Sic1p is present throughout sporulation induction, and does not disappear during entry into pre-meio PMID:26152596
- GDH1: null, homozygous diploid, large-scale survey PMID:18085829
- GDI1: conditional, classical genetics, elevated temperature (37°C) PMID:6996832
- GET1: null, classical genetics, 10-fold or higher increase; similar increases in Ssa1p, Ssa2p, Ssa3p, Ssa4p, Sis1p, and Ydj1p PMID:23045389
- GET2: null, classical genetics PMID:23045389; null, classical genetics, 10-fold or higher increase; similar increases in Ssa1p, Ssa2p, Ssa3p, Ssa4p, Sis1p, and Ydj1p PMID:23045389
- GET3: null, classical genetics, 10-fold or higher increase; similar increases in Ssa1p, Ssa2p, Ssa3p, Ssa4p, Sis1p, and Ydj1p PMID:23045389; null, systematic mutation set PMID:25721128
- GET4: null, classical genetics PMID:21912603; null, classical genetics, 10-fold or higher increase; similar increases in Ssa1p, Ssa2p, Ssa3p, Ssa4p, Sis1p, and Ydj1p PMID:23045389
- GIC2: null, classical genetics, galactose-containing media, reduction in the levels of GTP-Cdc42p induced in filamentous growth inducing conditions PMID:32079658
- GID12: overexpression, classical genetics PMID:35650207
- GID7: null, classical genetics, YPethanol followed by shift to YPD PMID:12686616
- GID8: null, classical genetics, YPethanol followed by shift to YPD PMID:12686616
- GIS1: overexpression, classical genetics, increased expression of Tom70p in young cells PMID:35234609
- GNP1: null, classical genetics, up-regulation of Gcv1p, a subunit of glycine decarboxylase PMID:32845888; null, classical genetics, up-regulation of Ser3p which catalyzes a rate-limiting step in serine and glycine metabolism PMID:32845888
- GPB1: null, classical genetics PMID:20160012; overexpression, classical genetics PMID:20160012
- GPB2 (Gpb2p): overexpression, classical genetics PMID:20160012
- GRR1: null, classical genetics, phosphorylated form of Npr2p is stabilized in a proteasome-dependent manner PMID:20154027; null, classical genetics PMID:22844257; null, classical genetics, cycloheximide (100μg/ml), Srl3p (Whi7p) is highly stabilized in the cycloheximide-treated null mutant relative to wt, suggesti PMID:28839131
- GSH1: null, systematic mutation set PMID:25721128
- GSH2: null, homozygous diploid, large-scale survey PMID:18085829
- GSM1: null, systematic mutation set PMID:25721128
- GTT3: null, homozygous diploid, systematic mutation set PMID:24870034
- GYP1: overexpression, classical genetics, significant increase in the production of heterologously expressed Aspergillus oryzae α-amylase duri PMID:35508267
- HAC1: null, classical genetics, 2-fold increase in the levels of Pre10p, a 20S core particle subunit, compared to wt in untreated ce PMID:42666081
- HAL9: null, classical genetics PMID:16361226
- HAP1: reduction of function, classical genetics PMID:2182199
- HAP2: null, homozygous diploid, systematic mutation set PMID:24870034
- HAP3 (Hap3p): null, homozygous diploid, systematic mutation set PMID:24870034
- HAP4: overexpression, classical genetics, 1.4-fold increase in the expression of Cox5ap PMID:35234609; overexpression, classical genetics, 1.4-fold increase in the expression of Tom22p PMID:35234609; overexpression, classical genetics, statistically significant increase in expression of Tom70p in old cells, suppressing the age-depende PMID:35234609
- HCM1: overexpression, classical genetics PMID:20847055
- HDA3: null, systematic mutation set PMID:25721128
- HEH2: overexpression, systematic mutation set, >10% of cells exhibit Rad52p foci compared to 5% in the control, an indicator of elevated DNA damage PMID:27551064
- HEK2: null, classical genetics, 2.5-fold increase relative to wildtype PMID:17588515; overexpression, classical genetics PMID:18805955
- HEM13: null, classical genetics, 1.5-fold increase in the production of heterologously expressed Aspergillus oryzae α-amylase upon ov PMID:35508267
- HEM3: null, classical genetics, 1.5-fold increase in the production of heterologously expressed Aspergillus oryzae α-amylase upon ov PMID:35508267
- HFA1: null, systematic mutation set PMID:25721128
- HFI1: null, homozygous diploid, systematic mutation set PMID:24870034
- HHF2: overexpression, classical genetics, increased gene dosage of Hhf2p results in an increase in the accumulation of wt Cse4p, and also Cse4 PMID:38038247
- HHY1: null, classical genetics, Immunodetection experiment on lysed cells PMID:20043226
- HIR1: null, systematic mutation set PMID:19683497; null, homozygous diploid, systematic mutation set PMID:24870034
- HIR2: null, systematic mutation set PMID:19683497
- HIR3: null, systematic mutation set PMID:19683497
- HMX1 (Hmx1p): null, classical genetics, 1.5-fold increase in the production of heterologously expressed Aspergillus oryzae α-amylase in the  PMID:35508267
- HPC2: null, systematic mutation set PMID:19683497
- HPR1: null, homozygous diploid, large-scale survey PMID:18085829
- HRD1: null, classical genetics PMID:9437001; reduction of function, classical genetics PMID:10218484; null, classical genetics, cycloheximide chase, increased half-life at all temperatures tested PMID:11756557; 2 more
- HRD3: null, classical genetics, pulse-chase analysis shows significant stabilization of misfolded CPY (CPY*) PMID:10547371; null, classical genetics, 2.3-fold increased abundance PMID:25165136
- HRR25: conditional, systematic mutation set, permissive temperature (23°C) PMID:25721128
- HRT3: null, classical genetics, increased levels of Nce103p and slightly longer half-life PMID:31789040
- HSF1: activation, classical genetics, 2-fold PMID:18323774; activation, classical genetics, 2.5-fold PMID:18323774; conditional, classical genetics, Hsf1p depleted from nucleus using 'anchor-away' technique.; Hsf1p fused to FKBP rapamycin-binding do PMID:27320198; 2 more
- HSL1: null, classical genetics, Swe1p is dramatically stabilized PMID:10490630; null, classical genetics, alpha-factor block release, reduction in the destruction of Swe1p at the G2/M phase transition PMID:10490648; null, classical genetics, alpha-factor block release; Swe1p is stabilized during G2/M phase PMID:23042131
- HSL7: null, classical genetics, Swe1p is dramatically stabilized PMID:10490630; null, classical genetics, alpha-factor block release, reduction in the destruction of Swe1p at the G2/M phase transition PMID:10490648; null, classical genetics, alpha-factor block release; Swe1p is stabilized during G2/M phase PMID:23042131
- HST3: null, homozygous diploid, large-scale survey PMID:18085829
- HTA2: null, homozygous diploid, systematic mutation set PMID:24870034
- HUA1: overexpression, classical genetics, levels of Sna3p are stabilized relative to wt PMID:31956026
- HUL5: null, classical genetics, Degradation of short-lived proteins such as Gcn4p is defective PMID:17190603; null, classical genetics, cycloheximide chase, accumulation of a 33kDa product, due to incomplete degradation PMID:20008553; null, classical genetics, cycloheximide chase, accumulation of a 36kDa degradation product, due to incomplete turnover PMID:20008553; 1 more
- HYP2 (translation elongation factor eIF-5A): conditional, classical genetics, elevated temperature (38°C), increased quantity of polysomes, and decreased 80S (monosome) levels PMID:19338753; conditional, systematic mutation set, permissive temperature (23°C) PMID:25721128
- ICE2: null, homozygous diploid, systematic mutation set PMID:24870034; null, systematic mutation set PMID:25721128
- IDH1: null, homozygous diploid, systematic mutation set PMID:24870034
- IDH2: null, homozygous diploid, systematic mutation set PMID:24870034
- IDP1: null, homozygous diploid, systematic mutation set PMID:24870034
- IES6: null, classical genetics PMID:16361226
- IME1: overexpression, classical genetics, meiosis, large increase in the level of Gas4p in meiosis-inducing conditions PMID:36930734; overexpression, classical genetics, meiosis, large increase in the level of Sps2p in meiosis-inducing conditions PMID:36930734
- IMG2: null, classical genetics, significant increase in the production of heterologously expressed Aspergillus oryzae α-amylase in t PMID:35508267
- IMP1: conditional, classical genetics PMID:6313350; conditional, classical genetics PMID:3015596
- IMP2: null, classical genetics PMID:8266095; reduction of function, classical genetics PMID:8266095
- INO2: null, homozygous diploid, systematic mutation set PMID:24870034; overexpression, classical genetics, 2.2-fold increase in the production of heterologously expressed Aspergillus oryzae α-amylase upon ov PMID:35508267
- INO4: null, homozygous diploid, systematic mutation set PMID:24870034; overexpression, classical genetics, 2.0-fold increase in the production of heterologously expressed Aspergillus oryzae α-amylase upon ov PMID:35508267; null, classical genetics, cycloheximide chase, stabilizes translocon-clogging Hrd1p substrate, Deg1*-Sec62 PMID:39071171
- IPA1: conditional, classical genetics, abundance and half-life of Rpn4p is increased after depletion of IPA1 PMID:29519818; null, classical genetics, increased quantity of several C/P complex subunits: Rna14p, Clp1p, Cft1p, and Swd2p PMID:32009536
- IPK1: null, homozygous diploid, systematic mutation set PMID:24870034; null, systematic mutation set PMID:25721128
- IRA2: null, systematic mutation set PMID:25721128
- IRC10: null, homozygous diploid, large-scale survey PMID:18085829
- IRC11: null, homozygous diploid, large-scale survey PMID:18085829
- IRC13: null, homozygous diploid, large-scale survey PMID:18085829
- IRC14: null, homozygous diploid, large-scale survey PMID:18085829
- IRC15: null, homozygous diploid, large-scale survey PMID:18085829
- IRC16: null, homozygous diploid, large-scale survey PMID:18085829
- IRC18: null, homozygous diploid, large-scale survey PMID:18085829
- IRC19: null, homozygous diploid, large-scale survey PMID:18085829
- IRC2 (Dubious open reading frame; unlikely to encode a functional protein, based on available experimental and comparative sequence data; partially overlaps ALT2/YDR111C; null mutant displays increased levels of spontaneous Rad52p foci): null, homozygous diploid, large-scale survey PMID:18085829
- IRC20: null, homozygous diploid, large-scale survey PMID:18085829; null, classical genetics, decreased degradation of a Gal1p driven Flp1p after promoter shutoff; levels remain at 57-58% after  PMID:33330615; reduction of function, classical genetics, decreased degradation of Gal1p driven Flp1p after promoter shutoff; levels remain at 57-58% after 45 PMID:33330615; 1 more
- IRC21: null, homozygous diploid, large-scale survey PMID:18085829
- IRC22: null, homozygous diploid, large-scale survey PMID:18085829
- IRC23: null, homozygous diploid, large-scale survey PMID:18085829
- IRC24: null, homozygous diploid, large-scale survey PMID:18085829
- IRC25: null, homozygous diploid, large-scale survey PMID:18085829
- IRC3: null, homozygous diploid, large-scale survey PMID:18085829
- IRC4: null, homozygous diploid, large-scale survey PMID:18085829
- IRC5: null, homozygous diploid, large-scale survey PMID:18085829
- IRC6: null, homozygous diploid, large-scale survey PMID:18085829
- IRC7: null, homozygous diploid, large-scale survey PMID:18085829
- IRC8: null, homozygous diploid, large-scale survey PMID:18085829
- IRC9: null, homozygous diploid, large-scale survey PMID:18085829
- ISR1: null, systematic mutation set PMID:25721128
- ISW1 (chromatin-remodeling ATPase ISW1): overexpression, classical genetics, significant increase in the production of heterologously expressed Aspergillus oryzae α-amylase duri PMID:35508267
- ISW2: null, systematic mutation set PMID:25721128
- ITC1: null, systematic mutation set PMID:25721128
- IZH2: null, homozygous diploid, large-scale survey PMID:18085829
- JJJ1: null, classical genetics, Arx1p was not recycled properly and accumulated in the cytoplasm PMID:20368619; null, classical genetics, ribosomes accumulated in the nucleus instead of being exported to the cytoplasm PMID:20368619
- KAP95: overexpression, systematic mutation set, >10% of cells exhibit Rad52p foci compared to 5% in the control, an indicator of elevated DNA damage PMID:27551064
- KAR2: repressible, classical genetics PMID:2190988
- KAR3: null, classical genetics, stabilizes luminal ERAD-L Hrd1p substrate CPY*-HA PMID:39841550; null, classical genetics, stabilizes model soluble ERAD-C Ssm4p substrate Deg1-GFP PMID:39841550; null, classical genetics, stabilizes model transmembrane ERAD-M Ssm4p substrate Deg1-Vma12 PMID:39841550; 3 more
- KAR4: null, homozygous diploid, meiosis, levels of Rem1p are elevated at least 2-fold relative to wt across a meiotic time course PMID:37603553
- KGD1: null, homozygous diploid, systematic mutation set PMID:24870034
- KGD2: null, homozygous diploid, systematic mutation set PMID:24870034
- KGD4: null, homozygous diploid, large-scale survey PMID:18085829
- KIP3: overexpression, systematic mutation set, >10% of cells exhibit Rad52p foci compared to 5% in the control, an indicator of elevated DNA damage PMID:27551064
- KRE5: overexpression, classical genetics, significant increase in the production of heterologously expressed Aspergillus oryzae α-amylase duri PMID:35508267
- LAG2: null, homozygous diploid, large-scale survey PMID:18085829
- LCB5: null, homozygous diploid, large-scale survey PMID:18085829
- LDB16: null, classical genetics, level of Erg1p is higher in total lysate and ER and LD fractions PMID:24434579
- LDB19: null, classical genetics PMID:16361226
- LEO1: null, systematic mutation set PMID:25721128
- LHS1 (Hsp70 family chaperone LHS1): null, heterozygous diploid PMID:27346163; null, classical genetics, increased expression of the inactive oxidized form of Ero1p PMID:34067304
- LIP2: null, systematic mutation set PMID:25721128; null, classical genetics, significant increase in the production of heterologously expressed Aspergillus oryzae α-amylase in t PMID:35508267
- LPD1 (dihydrolipoyl dehydrogenase): null, homozygous diploid, systematic mutation set PMID:24870034
- LRS4: null, homozygous diploid, large-scale survey PMID:18085829
- LSC1: null, homozygous diploid, systematic mutation set PMID:24870034
- LSC2: null, homozygous diploid, systematic mutation set PMID:24870034
- LSM6: null, systematic mutation set PMID:25721128; null, classical genetics, significant increase in the production of heterologously expressed Aspergillus oryzae α-amylase in t PMID:35508267
- LSM7: null, homozygous diploid, systematic mutation set PMID:24870034
- MAD1: null, homozygous diploid, large-scale survey PMID:18085829
- MAD2 (spindle checkpoint protein MAD2): null, homozygous diploid, large-scale survey PMID:18085829
- MAM3: null, classical genetics PMID:21912603
- MAM33: null, classical genetics, increased abundance of Cim1p in lysates from the YPG and YPD grown null mutant PMID:41533588
- MAP2: null, classical genetics, low zinc | zinc (100μM), Ino1p is more abundant in the null mutant in zinc replete conditions, while it is more abundant in t PMID:35584675
- MCA1: null, classical genetics, mutant displays increased accumulation of insolule protein agregates PMID:20624963
- MCK1: null, classical genetics, degradation of Rcn1p is inhibited PMID:17954914; null, classical genetics, alpha-factor block release, dramatic accumulation of Cdc6p, starting in G1 phase and continuing in S phase and mitosis PMID:23236290
- MCM10: conditional, systematic mutation set, permissive temperature (23°C) PMID:25721128
- MCT1: null, systematic mutation set PMID:25721128
- MDH1: null, homozygous diploid, systematic mutation set PMID:24870034
- MDM20: null, homozygous diploid, large-scale survey PMID:18085829
- MDM30: null, classical genetics PMID:16735578; null, classical genetics PMID:18353967
- MDM35: null, systematic mutation set PMID:25721128
- MDY2: null, classical genetics, 10-fold or higher increase; similar increases in Ssa1p, Ssa2p, Ssa3p, Ssa4p, Sis1p, and Ydj1p PMID:23045389
- MED1: null, homozygous diploid, large-scale survey PMID:18085829; null, homozygous diploid, systematic mutation set PMID:24870034
- MET16: null, homozygous diploid, systematic mutation set PMID:24870034
- MET30: conditional, classical genetics, elevated temperature (37°C), degradation of Swe1p is inhibited PMID:9716410
- MET32: null, classical genetics, 5.0-fold increase in the production of heterologously expressed expressed Aspergillus oryzae α-amyla PMID:35508267
- MET5: null, systematic mutation set PMID:25721128
- MET6: null, systematic mutation set PMID:25721128
- MET7: null, classical genetics, up-regulation of Rnr3p, indicative of DNA damage response activation PMID:31647103
- MET8: null, homozygous diploid, systematic mutation set PMID:24870034
- MEU1: null, classical genetics, increased levels of eisosome core component Pil1p in the null mutant and in wt after treatment with  PMID:40375736; null, classical genetics, increased levels of the glycolytic enzyme Tdh1p in the null mutant and in wt after treatment with an PMID:40375736; null, classical genetics, increased levels of tricarboxylic acid cycle (TCA) cycle enzyme Cit1p in the null mutant and in wt a PMID:40375736
- MGE1: repressible, classical genetics PMID:8022808; repressible, classical genetics PMID:8166717; conditional, classical genetics, elevated temperature (37°C) PMID:8524277
- MGR1: null, classical genetics, proteolysis of misfolded mitochondrial proteins is impaired PMID:18843051
- MGR3 (Mgr3p): null, classical genetics, proteolysis of misfolded mitochondrial proteins is impaired PMID:18843051
- MIM1: repressible, classical genetics PMID:15242642; repressible, classical genetics, shift to galactose-free medium, galactose-inducible promoter integrated into chromosome in front of ORF PMID:15326197
- MLH1 (mismatch repair ATPase MLH1): null, homozygous diploid, large-scale survey PMID:18085829
- MLH2: dominant negative, classical genetics, percentage of cells containing Pms1 foci increased from 4.1 to 7.1%; Pms1-foci mark sites of DNA rep PMID:33303966; dominant negative, classical genetics, percentage of cells containing Pms1 foci increased from 4.1 to 23.5%; Pms1-foci mark sites of DNA re PMID:33303966; dominant negative, classical genetics, significant higher the percentage of cells containing Pms1 foci compared to both wt and to the MLH2- PMID:33303966; 2 more
- MLP2: null, classical genetics PMID:16027220
- MMM1: null, systematic mutation set PMID:25721128
- MMS1: null, homozygous diploid, large-scale survey PMID:18085829; null, systematic mutation set PMID:25721128
- MMS21: unspecified, classical genetics, cycloheximide chase PMID:20351217
- MMS22 (Mms22p): null, systematic mutation set PMID:25721128
- MND2 (Mnd2p): reduction of function, classical genetics PMID:17459880
- MNL1: null, classical genetics, reporter half-life increases to 90 minutes over 30 minuts in WT PMID:19279007; null, classical genetics, decreased degradation of misfolded carboxypeptidase Y (CPY*) PMID:19124653; null, classical genetics, decreased turnover of CPY*, a mutant form of carboxypeptidase Y PMID:21971548; 3 more
- MNS1: null, classical genetics PMID:1714453; null, classical genetics, decreased turnover of CPY*, a mutant form of carboxypeptidase Y PMID:21971548
- MOT2: reduction of function, classical genetics, substrate levels increase in the absence of E3 ubiquitination activity PMID:19346402; null, homozygous diploid, systematic mutation set PMID:24870034; null, classical genetics PMID:37977317; 2 more
- MPC1: null, systematic mutation set PMID:25721128
- MRC1: null, systematic mutation set PMID:25721128
- MRE11: null, systematic mutation set PMID:25721128
- MRP17: null, homozygous diploid, large-scale survey PMID:18085829
- MRPL1: null, homozygous diploid, large-scale survey PMID:18085829
- MRPL35: null, homozygous diploid, systematic mutation set PMID:24870034
- MRPL7: null, homozygous diploid, systematic mutation set PMID:24870034
- MRPS16: null, homozygous diploid, large-scale survey PMID:18085829
- MRPS9: null, classical genetics PMID:16361226
- MRS2: null, classical genetics, significant increase in the production of heterologously expressed Aspergillus oryzae α-amylase in t PMID:35508267
- MRS6: overexpression, classical genetics PMID:19776008
- MRX6: null, classical genetics, increased abundance of Cim1p in lysates from the YPG and YPD grown null mutant PMID:41533588; null, classical genetics, ~1.8-fold increase in levels of Cha1p in mitochondria-enriched fractions from the null mutant PMID:41533588; null, classical genetics, ~4.3-fold increase in levels of Rpo41p in mitochondria-enriched fractions from the YPG grown null mu PMID:41533588
- MSB3: null, classical genetics, glucose (0.5%), stronger increase in Atg8p expression than in wt cells after a rapid caloric restriction stress impo PMID:42033077
- MSN2: overexpression, classical genetics, increased levels of Gnp1p, that may be due to decreased degradation PMID:31640922; null, classical genetics, 29% increase in the production of heterologously expressed Aspergillus oryzae α-amylase in the null  PMID:35508267
- MSN4: null, classical genetics, 21% increase in the production of heterologously expressed Aspergillus oryzae α-amylase in the null  PMID:35508267
- MTW1: conditional, classical genetics, elevated temperature (35°C), quantity of Ace2p in mother and daughter nuclei is significantly higher in isogenic cells at elevate PMID:32878900; conditional, classical genetics, elevated temperature (35°C), cumulative amount of Ace2p in mother and daughter nuclei is significantly higher in symmetric cells  PMID:32878900
- MUB1: null, classical genetics, defective in Ub-dependent degradation of Rpn4p PMID:18070918; null, systematic mutation set PMID:18070918; null, classical genetics, increased abundance of proteasome core particle (CP; Pre10p and all CP) and regulatory particle (RP; PMID:21931558; 1 more
- MUS81: null, homozygous diploid, large-scale survey PMID:18085829
- MXR1: null, homozygous diploid, systematic mutation set PMID:24870034
- NAB2: conditional, classical genetics, permissive temperature (30°C), nuclear accumulation of ribosomal protein L25 and to a lesser extent S2 PMID:21680710
- NAT3: null, classical genetics, several proteins upregulated more than 3-fold including: Eno1p, Tdh1p, Tfs1p, Cph1p, Zps1p, Ddr48p,  PMID:15229224
- NBA1: null, classical genetics, elevated filamentous MAPK activity under basal conditions, indicated by levels of phosphorylated Kss PMID:32079658
- NCL1: null, homozygous diploid, systematic mutation set PMID:24870034
- NDT80: null, homozygous diploid, sporulation medium, Red1p persists in the absence of NDT80 PMID:18832066; null, homozygous diploid, sporulation medium, Zip1p persists in the absence of NDT80 PMID:18832066; null, homozygous diploid, sporulation | meiosis, meiotic levels of Pho92p persist relative to wt, likely a consequence of the null mutants prophase a PMID:35934316
- NET1: activation, classical genetics, increased localization to nucleus prior to anaphase PMID:33481703
- NHP6A: null, classical genetics, increase brings the level of Nhp6Bp to the level of Nhp6Ap found in wild type cells PMID:11470514
- NIT2: null, systematic mutation set PMID:25721128
- NMA111: null, classical genetics PMID:16361226; null, classical genetics, post-diauxic phase, delay in the degradation of folding-defective Pho8p fused to an ER-anchoring fragment of Rtn1p after PMID:29861160
- NOP19: repressible, classical genetics PMID:21941128
- NPL4: conditional, classical genetics, permissive temperature (30°C) | cycloheximide chase, increased stability of misfolded CPY PMID:11740563; conditional, classical genetics, elevated temperature (37°C), decreased turnover of CPY*, a mutant form of carboxypeptidase Y PMID:11813000; conditional, classical genetics, elevated temperature (37°C) PMID:18812321; 6 more
- NSE1: conditional, systematic mutation set, permissive temperature (23°C) PMID:25721128
- NUD1: conditional, classical genetics, elevated temperature (37°C) | alpha factor block release, Clb2p levels peak at 90 min but remain stable until the end of the experiment, similar to MEN mutant PMID:11101520
- NUP133: null, homozygous diploid, large-scale survey PMID:18085829
- NUP60: null, homozygous diploid, large-scale survey PMID:18085829
- OPI1: null, classical genetics, 3.0-fold increase in the production of heterologously expressed Aspergillus oryzae α-amylase in the  PMID:35508267
- OPI3: null, homozygous diploid, systematic mutation set PMID:24870034
- ORC1: conditional, systematic mutation set, permissive temperature (23°C) PMID:25721128
- ORC2: conditional, systematic mutation set, permissive temperature (23°C) PMID:25721128
- OST1: conditional, classical genetics, permissive temperature (25°C), 1.5-2-fold increase; ost1-3 PMID:7860628
- OTU2: null, classical genetics, degradation of misfolded cytosolic QC substrate Ste6* is moderately slower than wt; >41% remaining c PMID:32401766
- OXR1: null, classical genetics, accumulation of subunits of the peripheral V1 domain, including: Vma1p, Vma4p, Vma2p, Vma13p, Vma10p PMID:38589611; null, classical genetics, increased quantity of Stv1p, a subunit of the ATPase V0 domain in purified vacuoles; indicative of h PMID:38589611
- PAC10 (tubulin-binding prefolding complex subunit PAC10): null, homozygous diploid, large-scale survey PMID:18085829
- PAF1: null, classical genetics, Immunodetection experiment on lysed cells PMID:20043226
- PAH1: null, classical genetics PMID:32037626
- PAM1: overexpression, systematic mutation set, >10% of cells exhibit Rad52p foci compared to 5% in the control, an indicator of elevated DNA damage PMID:27551064
- PAM16: conditional, classical genetics, elevated temperature (37°C) PMID:14981507
- PAT1: null, classical genetics PMID:16361226; null, systematic mutation set PMID:25721128
- PAU11: null, homozygous diploid, systematic mutation set PMID:24870034
- PBS2: null, homozygous diploid, systematic mutation set PMID:24870034
- PCL1: null, classical genetics, cycloheximide chase, Isr1p is partially stabilized relative to wt where it has a half-life of 30 min. PMID:32579556
- PCL5: null, classical genetics, increased accumulation of Gcn4p in both starved L cells and in long-lived U cells in 15-day-old gian PMID:38624209
- PCP1: null, classical genetics PMID:21912603
- PDI1: reduction of function, classical genetics, delayed degradation of single-glycan variant (CPY*abcD) of misfolded carboxypeptidase Y (CPY*) that  PMID:21700223
- PDR10 (ATP-binding cassette multidrug transporter PDR10): null, homozygous diploid, large-scale survey PMID:18085829
- PDR5: null, classical genetics, cells were grown in YPethanol, shifted to YPD for 30 minutes PMID:18508925; reduction of function, classical genetics, increased Pdr5p accumulated in PM vesicles PMID:31757931
- PDX3: null, homozygous diploid, systematic mutation set PMID:24870034
- PEA2 (Pea2p): null, classical genetics, alpha-factor PMID:12878605
